Disease: nuclear type mitochondrial complex I deficiency 32
Species: Rattus norvegicus
Database: Rat Genome Database disease ontology annotations
Description: A nuclear type mitochondrial complex I deficiency that has material basis in homozygous or compound heterozygous mutation in the NDUFB8 gene on chromosome 10q24.31.
Identifier: DOID:0112080
Synonyms: MC1DN32; NDUFB8-RELATED CONDITION
Parent terms: is a autosomal recessive disease; is a nuclear type mitochondrial complex I deficiency
Evidence codes: ISO sequence orthology

Genes annotated directly (1):
- Ndufb8 (NADH:ubiquinone oxidoreductase subunit B8): ISO from OMIM; ISO from ClinVar PMID:25741868
